Gene list: Norovirus Hu/Norwalk/20066/2009/VNM protein p48 (gene: POL)
Species: Homo sapiens
Database: Enrichr library Virus-Host PPI P-HIPSTer 2020
Set type: human proteins that interact, or are predicted to interact, with a virus or viral protein
Resource: http://phipster.org/

Genes (44):
- FMNL1 (formin like 1)
- HSPA5 (heat shock protein family A (Hsp70) member 5)
- CTNNB1 (catenin beta 1)
- CD8A (CD8 subunit alpha)
- HSP90AB1 (heat shock protein 90 alpha family class B member 1)
- SUMO2 (small ubiquitin like modifier 2)
- ITGA4 (integrin subunit alpha 4)
- HSP90AA1 (heat shock protein 90 alpha family class A member 1)
- APP (amyloid beta precursor protein)
- DIAPH1 (diaphanous related formin 1)
- ENAH (ENAH actin regulator)
- SNRPE (small nuclear ribonucleoprotein polypeptide E)
- VARS1 (valyl-tRNA synthetase 1)
- NPM1 (nucleophosmin 1)
- ARRB2 (arrestin beta 2)
- YLPM1 (YLP motif containing 1)
- FASLG (Fas ligand)
- VCAM1 (vascular cell adhesion molecule 1)
- SRPK2 (SRSF protein kinase 2)
- MEX3C (mex-3 RNA binding family member C)
- EGFR (epidermal growth factor receptor)
- STAT1 (signal transducer and activator of transcription 1)
- EVL (Enah/Vasp-like)
- PFAS (phosphoribosylformylglycinamidine synthase)
- DAAM1 (dishevelled associated activator of morphogenesis 1)
- EZR (ezrin)
- FN1 (fibronectin 1)
- BRCA1 (BRCA1 DNA repair associated)
- EP300 (EP300 lysine acetyltransferase)
- WASF1 (WASP family member 1)
- CDK2 (cyclin dependent kinase 2)
- ARHGEF4 (Rho guanine nucleotide exchange factor 4)
- PDE4D (phosphodiesterase 4D)
- ESR1 (estrogen receptor 1)
- STAT3 (signal transducer and activator of transcription 3)
- SRC (SRC proto-oncogene, non-receptor tyrosine kinase)
- MSN (moesin)
- TP53 (tumor protein p53)
- LILRB1 (leukocyte immunoglobulin like receptor B1)
- TRIM28 (tripartite motif containing 28)
- BAG3 (BAG cochaperone 3)
- GSK3B (glycogen synthase kinase 3 beta)
- GRB2 (growth factor receptor bound protein 2)
- ARHGEF11 (Rho guanine nucleotide exchange factor 11)
